# ceh-16 (Homeobox protein engrailed-like ceh-16)

Organism: Caenorhabditis elegans
Source: GTRD 18.06
Method: at least one ChIP-seq meta-cluster of the factor in the promoter, -1000 to +100 bp from the transcription start site

Bound genes (2367):
T19C9.11, rpl-22, B0412.7, F10G7.9, sms-2, F25H2.15, F55A3.7, C06G1.t1, rabr-1, pdtf-1, F38A3.4, WBGene00015973, C37A2.t1, W03G11.t1, F44E7.4, ahcy-1, his-7, T19C3.11, rpl-7A, spn-4, lgg-2, Y71A12B.31, aakb-2, K09A11.t1, polh-1,
21ur-2361, F11C1.16, bet-2, F27D4.4, 21ur-2599, C32A3.7, pmt-2, D2096.14, F52D10.12, dnj-20, W05B2.8, F02C12.10, fdx-2, mir-230, W06H8.5, cox-4, F26A3.4, rpt-2, srpr-1.1, srh-2, C36F7.23, F25E5.1, din-1, C51F7.3, C25F6.9,
dhhc-7, ndus-8, T20D4.13, Y47D3B.15, F55A11.10, ZK593.13, ccdc-12, atg-2, ZK829.13, K08D12.3, F57G12.6, Y87G2A.1, F53H4.4, T26A5.10, lsm-5, F22F1.6, eif-3.C, mrpl-17, unc-62, T28B11.14, oac-51, lin-15B, Y73B6BL.29, F12D9.t2, tatn-1,
F25B5.8, B0350.t1, enee-1, R01H5.2, urm-1, ctg-1, M163.19, arl-3, 21ur-5199, K10B3.5, Y53F4B.11, shc-1, C29E6.14, lntl-1, K11H12.13, pqn-87, T19B10.15, T28B11.22, K02B9.8, rpl-12, mab-5, sls-2.8, gpap-1, 21ur-15062, C40H5.13,
Y41D4A.4, lev-9, K08B12.6, C27H6.5, mir-64, F38B7.15, pqbp-1.1, W09D6.t2, asb-2, C16D9.11, fbxa-90, C33A11.2, F09E10.10, linc-153, Y102A11A.14, Y43F8C.22, dhs-8, sls-2.14, ssp-10, T06D8.11, R01E6.19, T28B11.13, 21ur-15407, rml-5, T21B4.18,
Y66A7AL.8, M79.14, C45B2.13, egl-30, paqr-1, Y38F2AR.14, vps-72, cyp-13B1, taf-10, rad-54.L2, F28A12.7, Y102A11A.16, T05B11.9, linc-78, C46C2.8, cgef-1, hst-6, spin-4, cest-5.1, C05D2.16, T21B4.t1, R01B10.7, K08B5.t2, F39B1.5, aakg-1,
K02A4.11, F02E8.12, utp-20, Y39A1A.28, tre-1, F22A3.10, W09G10.t1, rps-17, eif-2Bgamma, zip-1, ufd-3, T24B8.4, C28G1.2, pkhm-2, C17G1.9, Y48B6A.23, C14B9.15, M02F4.t2, 21ur-1694, lin-35, ntl-2.1, ZK546.19, seip-1, smn-1, rbg-2,
cox-6B, F44E8.44, Y94H6A.3, npp-7, anr-20, ZK593.3, copz-1, F38G1.t2, F57C7.14, F08F3.12, smo-1, atg-9, rsp-5, gna-1, C04E7.t1, maa-1, Y6D1A.2, taf-4, nhr-57, vps-51, 21ur-1800, F47G4.9, C36E8.4, ran-1, bec-1,
C15H9.5, hst-2, F57F5.t1, prp-19, mrpl-40, F58A3.6, glam-1, R02D5.20, sls-2.7, DL2.1, lin-9, F57G12.11, F53B2.5, cmtr-1, snx-1, F08G2.16, lem-3, C37H5.16, T09B4.t1, K11H12.8, T14F9.12, Y53G8AM.8, B0511.17, C42D8.t1, F01G4.6,
ubql-1, K04A8.16, R03G5.6, F38B6.18, ska-3, C34C12.8, rpn-9, dnj-16, T06H11.t2, pdi-2, Y71F9AL.19, R04D3.t3, T14F9.14, tag-340, dhs-2, K07C10.2, F53G12.15, F53B3.8, F09E10.14, R02D5.22, oac-46, mtcu-2, timm-23, ify-1, T06D8.17,
wdr-46, dct-6, C47D2.4, F56A11.9, F13D12.11, T28B8.1, F28C6.11, wah-1, C18A11.t2, puf-9, sesn-1, W03C9.9, F49E2.5, C29E6.13, sym-4, lin-14, grd-13, ndab-2, Y105C5A.1271, dpm-3, nmat-2, akap-17A, gap-2, Y82E9BR.27, ccch-1,
C16E9.23, tba-2, dhhc-1, C29E4.12, nuaf-1, C05B5.14, T09B4.5, F56G4.6, nhr-43, Y82E9BR.3, F56F3.14, rnp-6, srh-76, ahsa-1, F35F10.1, H35N09.2, rbm-3.1, mrpr-1, C04A2.14, sup-26, rsl-24D1, 21ur-9099, H19M22.4, Y41D4B.4, gcc-1,
F39C12.6, C13G5.2, D1046.6, 21ur-944, DY3.12, C25F6.15, cyp-13A2, aak-2, usp28, 21ur-8846, manf-1, tag-281, pqn-21, F53B2.15, F57H12.10, Y55F3BR.9, T26G10.1, cdk-4, Y71G12B.30, ZK994.7, W09G10.t2, C36F7.14, K12H4.5, 21ur-1815, eif-3.G,
wbp-4, R10E11.10, rsr-1, D2021.5, R12E2.17, nduv-3, hmg-6, 21ur-13431, T28F4.1, spas-1, lrk-1, mfsd-13.1, let-765, AH10.9, cogc-2, 21ur-5725, acl-1, T14G11.1, vig-1, F09G2.14, 21ur-13751, his-2, 21ur-10291, C46F11.4, ZK20.9,
fdgt-2, nhr-177, plk-1, sls-2.17, 21ur-6138, T08B2.t1, nra-3, pbs-1, Y46E12BL.2, C07A12.9, E02D9.1, R02D5.1, adm-2, 21ur-7428, F27D4.7, sls-2.9, E03E2.t1, Y38E10A.t1, sma-2, B0361.9, 21ur-1414, knl-3, vab-10, set-4, C07A12.19,
21ur-14704, C07H6.2, 21ur-1593, Y39B6A.t9, sec-61.B, bir-2, E01A2.9, W06B11.7, C01H6.10, F08G2.13, mrck-1, F35F11.4, Y66A7AL.4, pmpl-1, C33A12.4, F31F7.6, hat-1, F59C6.15, bag-1, F36A2.9, W01C8.5, par-3, D1046.11, cku-80, T23G11.11,
21ur-8457, ZK973.24, mir-55, rfp-1, 21ur-7044, C08D8.3, F28A12.9, C14B9.10, F11C1.11, tent-5, 21ur-13616, rpl-41.2, F31E8.8, cept-2, F40F11.3, C05D2.17, W04G3.15, K04D7.17, sqd-1, K05C4.2, ZK484.10, rpl-15, smg-8, Y119D3B.12, lnp-1,
F59C12.10, 21ur-7009, his-61, B0280.22, ubxn-2, Y48A6B.3, ruvb-2, K07E3.4, ZC513.15, DL2.2, eif-3.B, H41C03.3, rpl-21, his-6, C12C8.8, F42F12.t1, Y71F9AR.7, Y40C5A.16, rpr-1, Y57A10A.38, T22C1.17, lep-2, hel-1, F54D5.22, Y17G9B.5,
Y49E10.36, 21ur-14023, mdt-26, Y24D9A.7, 21ur-3824, 21ur-14011, imb-1, ptrn-1, smy-2, wip-1, pqn-20, D2021.6, 21ur-356, hyl-2, M79.8, pmk-2, C45G9.11, col-42, col-38, 21ur-5825, tars-1, drap-1, K08H2.7, cdk-9, smp-2,
C33G3.12, ndx-6, F33C8.9, san-1, C29E6.17, gtsf-1, rpl-11.2, F34H10.6, Y82E9BR.30, aps-2, 21ur-9987, F54H12.9, ecps-1, exos-8, K08E7.11, C14C6.3, ran-5, F54C9.17, C06E1.13, osr-1, cct-8, C18A3.12, F44E2.4, acs-21, vbh-1,
W02H3.t1, 21ur-4204, inx-12, mcm-2, C14A11.9, C10G8.9, Y41D4A.6, B0523.6, T19C9.10, Y62F5A.12, skn-1, mekk-3, C24H10.3, atg-18, C44C1.1, Y75B12B.11, R151.12, Y54E10A.10, srh-89, 21ur-2468, T23H2.3, C15C6.3, nhr-47, T07D3.12, mtm-9,
Y22D7AL.10, scpr-1, C08F8.13, 21ur-8976, grd-5, F13A7.14, Y65B4BR.10, ints-1, sup-35, 21ur-1580, mir-5549, ZC506.1, zipt-16, zip-2, sahd-1, C05D2.13, Y59E1B.5, C18A11.t1, K01A2.3, ftt-2, 21ur-8889, T24B8.12, rsp-6, W04D2.14, F56F3.10,
ngat-1, WBGene00021126, rps-15, Y97E10C.t1, 21ur-8802, Y55F3BR.15, col-172, wrt-10, suco-1, Y57A10A.41, nuo-1, F36A2.7, 21ur-14338, C06E7.93, hsp-1, 21ur-9498, T08G5.3, 21ur-10599, C32A9.4, F39B2.14, vtip-1, C56G2.20, F32D8.13, nasp-2, T10E9.8,
Y75B8A.23, K08B12.7, F31E8.13, mcm-5, C06A1.9, W01C9.6, C05C8.7, ceh-38, arrd-21, nhr-58, Y18D10A.3, 21ur-11079, ptps-1, C14F5.9, F25F6.t2, 21ur-15652, gmap-1, acs-19, prp-8, F53G12.12, R05H11.4, Y71H2AM.20, F45D3.7, F59F5.8, F25F6.3,
eef-1G, acin-1, hcp-6, gmeb-1, C45G9.2, R106.6, unc-108, 21ur-4225, col-72, tomm-20, lhpp-1, eelo-2, prel-3, F13E6.1, pfd-5, swsn-6, Y37A1B.333, inx-5, dcn-1, mog-4, T25B9.8, ucr-2.2, C52E4.14, sar-1, C01G10.7,
tts-1, Y54G2A.67, tmed-10, F19C6.11, Y45F3A.1, R06C1.4, 21ur-12119, vha-4, F31E8.16, Y105C5A.1268, atp-2, F13G3.10, sel-10, Y38F2AL.10, ccz-1, trap-2, W04D12.1, Y38F2AR.16, 21ur-5743, R02D5.14, taf-11.3, jun-1, vps-60, 21ur-14027, sor-3,
tag-280, R05H11.2, ccar-1, rga-8, F57G12.8, F55A11.11, ain-1, W08G11.6, dnj-12, rpl-26, 21ur-8003, F46H5.2, T24F1.8, peb-1, F46G11.20, C34D10.1, C09H10.11, Y24D9A.9, rfc-4, 21ur-7860, brc-1, cebp-2, 21ur-10600, rpb-7, F33A8.11,
rpl-24, C14F11.22, F48A9.4, T14B1.1, lin-7, Y51H4A.t4, let-630, T06G6.13, nduf-11, his-63, tra-4, rab-30, mrpl-37, iff-1, Y81G3A.1, T26A8.6, C26F1.13, C30F12.5, rps-28, T20F10.2, R04A9.t1, R12B2.6, C16B8.t3, hpo-9, his-3,
T19F4.7, Y38E10A.22, plrg-1, C17C3.22, Y23H5B.10, R12C12.13, lig-4, Y53F4B.9, ints-4, cct-1, Y69E1A.15, smy-3, Y74C9A.6, R10E4.1, rpl-18A, K01G5.10, pqn-51, F31E8.10, 21ur-11836, 21ur-13707, dvc-1, Y47D3A.14, cids-2, rme-6, ZK265.11,
dnj-19, F59C12.11, spp-13, ZK377.13, C07A12.11, mrpl-28, R03E9.7, F11D5.8, pabp-2, mir-47, grsp-3, F25B5.9, M163.16, F02E9.5, C24H12.4, mir-79, npp-8, F13H8.2, C09D8.11, C37H5.15, clec-126, hir-1, pck-2, fipr-17, ire-1,
B0024.11, C26B2.12, B0350.73, rps-5, chst-1, F17H10.t1, 21ur-15419, mcm-7, Y47D3B.20, rpn-3, sls-2.1, mir-54, T28B11.18, 21ur-11631, ifb-1, anc-1, fipr-21, ubxn-1, ndua-13, C23F12.6, 21ur-6725, atf-7, dad-1, Y54G11A.17, Y106G6A.6,
F09F7.6, sri-5, F47B8.3, T26E3.4, F55A11.1, K02C4.7, pdi-3, ife-2, dpy-27, rsp-2, C24G6.12, AH10.7, R106.8, lgg-1, F31F7.5, C36E8.11, nra-2, mdl-1, 21ur-3959, ccch-3, pfn-2, F44E5.4, sls-2.5, hmp-1, ZK20.8,
imb-3, rde-10, F20D12.12, F52H2.14, cpf-2, syx-5, symk-1, cas-1, C15F1.14, attf-2, chmp-7, lin-28, R186.8, C31H2.9, F31E8.14, sup-21, tres-1, his-4, 21ur-1261, Y38C1AA.16, F19B10.1, T26C11.t1, egg-5, F52B10.6, K02C4.8,
cyn-3, ZK525.8, gln-1, mrpl-15, Y59E1B.t2, K02B9.6, Y71F9AL.21, M163.1, pus-1, eel-1, gob-1, 21ur-9042, T25G12.3, F43A11.8, Y67D2.2, F55C12.13, lin-42, F02C12.9, somi-1, R12C12.8, C36F7.21, lir-1, smc-4, Y47H9C.8, hcp-3,
C34E10.10, mif-3, jmjd-4, Y111B2A.12, col-63, T07A5.1, 21ur-14718, F07A11.10, epc-1, his-64, F13B9.2, mir-90, Y49F6B.2, cpz-1, gcn-2, ZK154.5, F16A11.7, F22F1.9, F25G6.9, C40H5.t1, T28F2.1, VF15C11L.1, bath-42, romo-1, perm-3,
F57A10.2, D1007.20, usp-39, nhr-48, Y55F3BR.19, F13G11.t1, rcor-1, Y82E9BR.t1, C51F7.4, F59A3.14, gclm-1, B0310.12, sti-1, wht-3, T27E9.2, K10H10.11, T05A6.15, F18A11.8, cox-5B, 21ur-14097, adt-2, nap-1, dpy-23, C17H12.35, nosr-1,
nrde-2, ZK525.5, mrpl-23, akt-2, kle-2, Y55F3BR.17, 21ur-7159, Y39G10AR.24, cox-5A, cox-6A, nhr-49, 21ur-1521, E04F6.6, rpl-23A.2, col-107, lin-66, lpd-7, nhr-34, alg-1, C17C3.23, immt-1, rpl-5, C41C4.9, Y25C1A.8, C47C12.8,
dip-2, csn-1, bir-1, F33H2.3, sftb-1, ram-2, K09E9.3, mtm-3, spcs-2, rbc-2, 21ur-6160, T03G6.t1, rps-21, lin-38, spt-16, npp-12, T18D3.t1, rbr-2, C18D11.3, Y38C1BA.1, C41C4.11, ZK899.1, F20H11.4, F40F11.5, mir-52,
T06H11.17, F10D7.5, F15G9.t1, F08G12.3, sams-1, 21ur-6459, F32H2.13, cyn-10, ddp-1, hxk-2, AH10.8, T10B5.4, nhr-155, K02D10.4, 21ur-15210, F17C11.15, F48A9.6, nhr-168, C14F11.29, act-2, his-1, sco-1, ceh-20, B0432.10, F55H12.7,
rps-6, T04C12.18, ZC13.1, R04A9.3, aldo-2, F55C9.5, Y38F2AL.8, frm-2, F09C8.2, ZC190.14, F01D5.12, lin-36, copb-2, nos-3, lin-54, K02A4.4, C54H2.10, F49D11.t1, F13G11.145, 21ur-5756, B0393.12, drr-2, ced-5, F56H9.2, F57B10.17,
klp-13, F54E7.11, ppk-3, F26F4.14, fox-1, Y71F9B.6, Y67A10A.14, F10C1.15, F55C5.13, T06E8.4, T03F7.8, npp-13, sls-2.2, rpl-10a, W05H9.4, C07A9.14, his-40, 21ur-14944, C16C8.t1, Y51H4A.939, cdk-1, dsh-2, tag-294, K04C2.t1, kbp-5,
F26A10.20, rpl-32, K07C10.6, sup-39, K11H12.t1, natc-1, trap-1, T07F10.3, lpd-2, pqn-59, 21ur-7261, mrps-35, T06G6.15, srh-307, C46C11.5, 21ur-12293, F28C10.3, nhr-119, F59F3.10, larp-1, 21ur-14557, 21ur-14207, F54C9.12, W09G10.t3, Y47D3B.16,
madf-10, cls-3, 21ur-10325, Y37B11A.3, rplp-2.1, C14A11.5, R08C7.11, fau-1, ZK973.19, W01D2.3, T22C1.11, Y111B2A.34, C07H6.9, H40L08.2, T19B4.9, rgs-7, mev-1, nlp-24, Y42H9B.9, prp-40, C34G6.11, K06A4.t1, rps-20, snrp-40.1, ZK994.t2,
ekl-4, F31E8.20, act-1, nhr-140, C47A4.1, gcy-31, 21ur-11143, AH9.7, T10B5.3, ubl-5, EGAP1.1, F25D1.11, F21F3.7, F49D11.12, nhr-270, C49A9.10, F57G12.4, C13G5.3, T10G3.3, F22D3.7, 21ur-15024, 21ur-14745, C26D10.8, exc-15, mrps-7,
T20B12.3, W06H8.17, C14F11.16, chd-7, F41A4.t1, K11H12.12, rae-1, 21ur-9319, 21ur-8113, Y59H11AR.6, 21ur-9821, asp-4, 21ur-13525, C14F11.t1, praf-3, C23F12.7, WBGene00017953, Y52B11A.19, F19H8.7, memb-1, lin-39, wwp-1, F18A11.11, T01B10.13, F59C6.19,
spe-48, spig-16, F22D3.4, dhhc-9, R11.t1, npp-3, coq-3, snu-13, cct-6, C14B4.2, C51E3.12, W10C8.12, bop-1, F29B9.11, F55D1.1, rtw-6, F15G9.8, F26F12.11, ZK669.9, pinn-1, M03A1.8, apb-1, M04B2.12, K02B9.7, T01C1.t1,
fbxb-85, R03G8.4, T13C5.6, F40F9.14, Y66A7AL.9, ceh-13, dhhc-14, T08B6.64, cap-1, eif-2Bbeta, T09B4.t2, T13G4.4, rpb-11, exos-9, set-16, rps-4, let-70, B0334.12, R11.t3, F38A5.2, F08G5.10, C54D2.14, C26D10.4, grk-1, mir-80,
rpl-23, K04C2.11, R02D5.17, vha-8, Y94H6A.5, gcy-33, C24G6.10, mir-8196.1, ctf-4, B0393.10, ltd-1, C36B1.16, rps-27, H14E04.2, Y39A1A.29, C15C7.12, F38B7.16, git-1, nspc-17, picd-1, F52H2.t1, itsn-1, acs-2, his-72, ogt-1,
mrpl-49, haf-3, dkc-1, Y55D9A.2, grd-3, immp-1, C02B4.t2, Y71A12B.30, T19C11.1, W04A8.1, 21ur-14806, tos-1, ifbp-1, cpf-1, F15B9.t1, T23G4.127, mir-44, ile-2, gskl-1, nurf-1, F16A11.13, hlh-11, unc-115, C27H5.9, ppm-1.A,
M04B2.11, C07A9.9, T16G1.9, rps-27A, 21ur-1048, W02H5.17, ZK1290.21, Y45G12B.2, lin-10, W02H5.2, ZK112.4, sup-17, sws-1, F22E12.9, F29C4.t1, sym-1, T13H2.9, K02C4.2, icd-1, C09H10.13, set-26, rps-23, F56F3.11, F53G12.16, K07C5.11,
sna-3, F32D1.3, C16B8.t2, zyg-11, C16H3.t1, nhr-175, dpy-31, sqrd-1, C54E4.10, misc-1, W01C8.13, F44A2.t1, rsp-3, F38E11.10, rbm-3.2, linc-125, C29E6.10, ZK40.5, rheb-1, nfya-1, tag-52, rpl-38, F18H3.1, 21ur-7749, sax-1,
R11.t2, M01E5.t1, zfp-3, 21ur-5356, ndub-8, grd-10, 21ur-15293, R13A5.16, Y65A5A.26, 21ur-13979, F52D10.7, M03C11.3, syd-2, pgm-2, T03G6.5, mig-5, gpd-2, Y40C5A.17, ndk-1, usp-3, W09D6.10, hyls-1, C17G1.11, dhs-27, kbp-4,
C25A11.7, F33C8.6, F44E8.43, rpl-37A, atx-2, tag-342, T01C8.2, gcn-1, sls-2.16, trm-2A, kin-29, R02D5.21, ZC13.11, 21ur-14590, eelo-1, ubc-7, mgrn-1, srz-97, T04A8.17, C14H10.2, K10D2.5, R151.11, smp-1, gex-3, F26E4.16,
zfp-1, col-103, nipi-3, W01D2.7, crt-1, F26F12.15, mdf-2, Y34B4A.7, tag-65, arp-11, set-21, nhr-179, B0348.10, Y47H9C.14, 21ur-12279, gsp-2, C14F5.11, VW02B12L.2, otub-2, Y24D9A.6, fbxl-2, phf-14, 21ur-15306, 21ur-14492, sup-5,
fbxa-141, rpa-2, 21ur-4291, C36F7.t2, rpl-7, pir-2, C34B4.2, pph-4.1, F13D11.22, pdi-6, C42D8.18, nhr-68, alg-5, F42F12.14, Y53C12B.1, F33C8.7, F42C5.16, linc-47, sap-140, C30C11.14, mdt-19, cyc-1, T19B10.5, eif-3.I, T03G6.6,
abcf-2, ins-39, Y57G11C.3, swp-1, 21ur-13485, phm-2, chaf-1, pat-4, T24B8.7, F11D5.35, F44E5.5, tsr-2, F26E4.14, Y38F2AL.12, C18A3.14, B0546.4, alh-9, rpsa-1, rme-4, ipla-6, cert-1, aps-1, clc-2, F59C6.18, T28F2.t1,
nrde-4, pfd-1, rec-1, ndua-8, 21ur-140, ima-2, T19B4.8, C08H9.16, K04G7.1, mct-6, C03A3.2, yap-1, D1007.22, F59F5.9, R02D5.16, har-1, efl-3, F54C4.4, F55C5.12, abtm-1, Y65A5A.27, gldi-7, usp-33, T04C10.7, ciao-1,
21ur-3655, F14H8.8, fbxa-61, C29E6.11, R04F11.5, 21ur-4005, saeg-1, linc-114, ent-2, 21ur-12013, serp-1.1, fbp-1, ZK470.2, dao-5, popl-1, T21B4.19, 21ur-5629, hach-1, C18A11.13, hsp-110, T10B5.13, ttr-15, rab-14, M28.13, C53B7.8,
C27C12.1, intk-1, F35A5.8, madf-9, Y54E5B.6, 21ur-4176, slmp-1, F46G11.t1, gas-1, lhgd-1, mans-3, Y59C2A.2, R08C7.16, T09B4.21, K11D12.11, F29C4.12, C25A11.2, vha-15, nhr-251, uggt-1, mcm-4, C06A5.3, 21ur-15466, F48A11.4, 21ur-14085,
Y71F9AL.8, ZK1290.13, Y38E10A.24, kvs-3, mir-353, F56A8.10, mig-38, mir-43, eef-1A.1, Y39A1A.t1, pbrm-1, F46B6.15, metl-1, Y15E3A.15, 21ur-10348, mrg-1, T28C6.7, WBGene00021803, nmad-1, inx-13, C42D8.14, rab-11.1, mep-1, efl-1, pcmd-1,
Y104H12D.2, F09B9.7, syf-2, hsp-6, sre-23, nhr-46, mafr-1, thum-1, C10F3.15, Y38A10A.10, 21ur-12597, Y49F6B.8, 21ur-6681, thoc-7, hil-3, F32H2.6, dnj-13, ccdc-47, C10C6.8, F48C11.5, C32D5.11, R12C12.6, C26C6.12, DY3.11, ucr-2.1,
Y43F8B.2, dlc-1, uaf-2, 21ur-5246, knl-2, F31E8.15, elt-1, rpl-3, pcn-1, 21ur-8481, F15B9.14, ztf-7, mir-229, linc-54, T18D3.6, Y69A2AR.39, R186.3, sop-3, C04A11.t1, F44B9.11, phb-2, Y48A6C.4, spk-1, 21ur-8914, vps-25,
hsp-90, 21ur-12759, gmps-1, linc-84, K08E7.t1, lgl-1, T27A8.8, dpy-11, ttc-4, maph-1.1, ift-43, rpl-14, M88.10, C28G1.t1, C26F1.3, Y87G2A.18, rpl-36, dld-1, cdk-5, F54E7.10, pif-1, F57G12.1, unc-40, F42C5.14, pigx-1,
hsp-60, H06I04.9, 21ur-568, usp-4, twk-5, nxt-1, M03D4.78, R10D12.13, cwf-19L2, H22K11.8, nol-56, piit-1, R74.11, col-117, Y55F3AR.2, Y65A5A.t2, cdc-48.1, 21ur-2063, set-2, 21ur-8796, mcrs-1, lin-53, pigl-1, trap-3, nduf-2.2,
mrpl-47, 21ur-11359, vha-13, F31E8.12, F54D5.5, C47E8.4, alh-1, fbxb-58, F25F6.2, 21ur-12945, F11D5.29, pole-1, kin-1, F01D4.5, T01C1.9, F16B12.6, 21ur-10208, F09A5.3, phdh-1, R07E5.16, C48E7.1, penr-1, Y59A8B.24, F41A4.3, K02F2.11,
rbx-1, atf-6, F52B10.14, Y53F4B.54, egl-3, Y39G8B.2, W04C9.4, mir-244, dpy-22, usp-14, C18B12.9, vha-3, C07A12.15, H40L08.6, wapl-1, 21ur-15099, ZC513.7, lron-10, rnf-1, F54D5.21, gbf-1, tsp-21, C34C12.2, M02F4.t1, Y37E3.29,
21ur-9021, hsr-9, K10C3.10, dnj-9, K11D2.4, Y43F8C.3, col-3, ndc-80, clec-57, Y75B12B.12, mlcd-1, F17H10.1, egrh-2, cdc-6, mrt-2, eor-2, C16H3.7, smu-2, 21ur-8627, his-32, F48E3.11, R12E2.13, C14B9.t2, gfi-3, Y54E10BR.2,
C17G10.11, B0336.15, Y37A1B.336, phip-1, pugs-2, 21ur-14868, nhr-60, F09E5.22, F09B9.t1, Y66D12A.26, umps-1, 21ur-7304, F59C12.9, elof-1, R01H5.t1, aakg-5, E01H11.t1, Y54G11A.2, Y23H5B.7, gly-12, C17G10.14, 21ur-138, ndx-1, ubc-25, npp-18,
C47G2.16, T04F8.2, C27C12.4, C18B12.4, pdhk-2, C10G11.13, his-5, baf-1, F28A12.5, atf-8, C25F6.12, K02A6.3, F54D8.7, dnsn-1, C47D2.5, col-144, rpb-3, Y53F4B.47, srx-89, F12F6.14, rbm-39, 21ur-15189, tbcb-1, ZK829.7, 21ur-9336,
K06A4.13, simr-1, C06E2.14, C16C2.9, ZK792.10, T05B11.7, atad-3, cyc-2.1, C33D9.3, F48C1.3, spat-3, kbp-3, sls-2.4, linc-43, F35G12.7, mrpl-45, lbp-4, aipl-1, par-2, Y75B8A.31, K10D6.7, H09I01.2, glo-4, sec-16A.2, C34B7.1,
unc-84, F10E9.4, usp-46, lin-46, cts-1, F07H5.5, T12E12.44, hpr-9, 21ur-7732, F56A12.10, C08D8.6, btf-1, R04F11.2, jtr-1, C30E1.9, F46G11.19, F29G9.10, H13N06.2, R07E4.5, K09A9.9, F25H9.7, C15C7.10, F30H5.4, tpa-1, F57G12.10,
C54E4.5, rbg-3, F47B7.11, panl-3, idhg-1, F09A5.11, rpl-35, R07E4.3, F54C9.16, his-38, K02G10.14, rpl-29, pqbp-1.2, T19E7.26, lpr-5, B0205.9, ska-1, ZC328.5, K05C4.7, F48F7.5, 21ur-11069, 21ur-10547, rps-15A, Y39B6A.43, fust-1,
21ur-7586, C31H2.7, 21ur-10079, act-4, K02A4.3, 21ur-10061, snr-3, aars-1, T04C10.8, mom-1, 21ur-6715, figl-1, ppcd-1, cyn-4, W01G7.4, T10E10.11, wts-1, ima-1, F15G9.t2, C02D5.2, T05A8.9, C05H8.3, C16C8.t2, F49D11.t2, F54D8.6,
C43G2.t1, ZK154.t5, fip-5, his-67, Y55D5A.8, hex-3, ZK593.14, F09G2.2, evl-14, wshc-2, F54C9.7, W05B5.1, txbp-3, T16G1.18, W08F4.18, M7.15, gsa-1, mtx-1, Y105C5A.1272, K07A9.6, K07E3.2, eef-1A.2, Y77E11A.7, dpy-10, rbm-25,
try-3, ZK822.t1, lst-1, pfd-3, rpl-13, mnk-1, mes-2, C33A12.3, K08B12.8, T11F9.28, F40F9.15, F45D3.8, Y48B6A.18, rpl-39, lpr-3, F46F3.10, 21ur-936, sur-2, vps-4, ntl-11, mtm-5, W04D12.2, C50B6.3, 21ur-9015, 21ur-12581,
C16D9.13, rpl-28, Y34B4A.15, algn-13, F22B3.19, F59A3.7, kel-3, W06H8.12, K07D4.2, R11G1.7, mir-65, T15B12.t1, T06H11.18, C43G2.30, F47E1.15, T14B4.14, C14F11.31, sip-1, ifet-1, F08F1.t1, mif-4, K01G5.11, rsp-7, F40B5.2, K04C2.t3,
C33G3.t2, C28G1.9, F07A11.15, ttc-7, W02H5.11, Y53F4B.48, H37A05.6, T24H10.11, malt-1, ZK484.9, tipn-1, cct-7, K08F11.6, C07A12.12, F38E11.9, cblc-1, chk-1, rps-3, lpr-6, T25C12.8, W04A8.2, vnut-1, Y39G10AR.26, F11A10.9, F39B1.t1,
eef-1B.1, F08H9.11, agt-2, nhr-19, F28D1.13, C13C4.12, C44H4.12, cup-14, dlg-1, miz-1, C04A2.9, 21ur-10250, his-31, clsp-1, C46C2.12, pcaf-1, F11D5.1, hpo-18, C14F11.26, his-24, rps-19, lbp-9, alg-2, arp-1, R08E3.7,
srh-16, meic-1, C16D9.10, cox-14, Y18D10A.4, noah-1, 21ur-7020, txdc-12.1, 21ur-7430, 21ur-3280, rab-5, K02G10.9, rps-26, rsp-1, nhr-255, VF15C11L.2, col-166, ZC190.12, cyn-1, cnk-1, Y69A2AR.18, F53C11.4, pcca-1, rab-18, F10E9.5,
iscu-1, 21ur-10890, eef-2, asna-2, T04G9.4, sec-15, rpl-9, T19A6.1, F31E8.21, dap-1, F34H10.8, F18A11.10, ekl-5, pig-1, C16H3.6, mbk-1, F13D11.13, myrf-2, akir-1, T04C12.11, kel-1, T01B7.5, ant-1.1, T22C1.12, 21ur-3791,
F46G11.11, snr-4, ubq-2, famh-136, 21ur-12286, F14B4.t1, selt-1.1, spe-39, F59C12.t3, K04C2.10, chaf-2, algn-5, R13A5.7, C17H12.32, mir-4932, C37H5.5, pqn-70, tasp-1, H06I04.8, F44A2.10, klp-18, linc-90, linc-39, 21ur-1591, C53C7.t1,
linc-82, 21ur-5229, Y46E12BL.9, rde-4, R02D5.23, rps-24, gst-27, 21ur-9650, aco-2, fis-2, zen-4, mboa-7, ogdh-2, csb-1, emb-1, sec-61.G, D1086.3, C27D6.14, pas-4, hecd-1, W09D6.t1, C35B8.6, Y71F9AL.9, klc-1, F42C5.12,
F09E5.9, fkh-7, his-37, unc-23, F08G2.5, let-858, 21ur-14295, scpl-3, T08G5.18, ZK686.2, F42D1.7, nhr-113, fubl-3, nhr-44, T25B9.9, crh-2, W06D4.3, T24B8.22, Y65A5A.t1, C52E4.8, mdh-2, nhr-23, T26A8.4, jmjd-1.2, aco-1,
T28B11.1, F44E7.17, 21ur-3078, H32C10.96, Y37E3.20, ubc-9, F22E12.10, Y37A1B.337, linc-91, sas-5, cpz-2, wve-1, epn-1, epg-7, nath-10, his-8, col-71, Y48G8AL.19, 21ur-1055, srdf-3, T08B2.13, mir-238, his-59, 21ur-7252, glit-1,
htz-1, mrpl-55, VW02B12L.t1, citk-1, C53C7.t2, 21ur-11432, pcrg-1, fzr-1, ubc-3, Y71F9AR.9, D1046.16, cye-1, klp-16, sls-2.15, M79.11, unc-85, T28B11.12, clu-1, Y116A8C.50, ceh-16, W04D2.7, gldi-8, F21F3.6, F42D1.5, T03F7.14,
tif-1A, R04D3.t2, tub-2, Y104H12A.t1, C31H2.12, lmp-1, sas-4, F47E1.9, mir-228, F10E9.11, ani-1, rps-10, C26F1.14, aat-3, C01B10.9, 21ur-5146, sec-3, mfsd-11, C14F11.14, 21ur-5956, icd-2, T14B4.15, T28F4.4, K10C3.11, adk-1,
W06H8.6, 21ur-286, Y106G6H.16, F22A3.16, F46F2.9, F47F6.13, F02C12.3, 21ur-10433, rack-1, vgln-1, F08G5.12, C39E6.12, iff-2, 21ur-10562, F55C9.12, mir-124, C17H12.2, rpl-36A, rpl-6, lact-9, snt-2, sluh-7, F11D5.14, utx-1, epg-6,
eif-3.E, mir-8186.2, ret-1, T01H3.5, fib-1, 21ur-3995, B0412.6, skr-19, LLC1.120, pms-2, fasn-1, mir-800, T07H6.t2, dnj-14, linc-108, clec-104, F46G11.t2, tlp-1, pan-1, scc-2, tim-1, K02A4.t1, enri-1, R13G10.5, dpsm-1,
myrf-1, sax-7, 21ur-2021, dnj-11, hmg-4, Y65B4BL.11, rps-29, mir-354, tin-9.1, F22F1.t7, T06D8.9, rps-14, F10E9.7, mrps-21, R08E3.6, Y65A5A.t4, D2024.4, apa-2, sdha-1, fln-2, ZK678.t1, F53B3.5, idhb-1, F09E5.3, F47G6.t1,
T23G11.12, smu-1, M106.6, C37A2.8, F17E5.2, 21ur-13533, F11A1.t2, atp-1, 21ur-10429, tba-8, C56C10.15, ZK40.4, Y106G6E.7, B0350.69, hlh-30, D1046.t1, K02A4.9, W01H2.11, spig-18, vha-12, 21ur-6659, frg-1, mir-241, F44E2.7, dnj-22,
enpl-1, dpy-3, F32B5.9, hmg-1.1, F52B10.19, F12F6.13, T10H10.5, C07E3.15, smr-1, C07A12.18, R07E5.7, cebp-1, spgt-1, txdc-9, F54D5.9, cpn-3, spc-1, attf-3, mir-66, ima-3, igcm-4, srpa-68, his-62, 21ur-7385, Y71F9AM.7,
mut-15, Y24D9A.10, his-60, T02E1.9, nhr-32, F44B9.8, rnh-2, 21ur-11653, F53H2.3, ptr-11, mir-42, nhr-137, cpr-9, W01D2.9, mvk-1, sec-24.1, C16C2.10, ama-1, T28B11.17, vps-32.1, Y48B6A.21, mir-1831, pab-2, ZC190.11, mir-56,
T10E9.2, rps-12, 21ur-13029, pde-12, cbp-1, nhl-2, mrps-17, W04D2.4, arrd-19, 21ur-6742, ubc-12, K08B5.4, 21ur-14578, col-2, F46F2.3, T27F7.10, W03F8.4, ash-2, T08G5.11, hrpu-2, 21ur-10581, top-2, F11D5.16, his-68, lsy-2,
swsn-3, tsn-1, F54C9.14, K02B9.9, cdc-14, aqp-1, 21ur-14318, F27D4.10, tmem-107, cap-2, 21ur-10927, cdc-25.2, sly-1, arid-1, 21ur-1258, bcat-1, R02D5.12, lin-59, Y65A5A.25, rps-3A, hsp-3, F59B10.7, F13D11.9, Y65A5A.1, pkc-3,
nduc-2, T04C12.24, lias-1, F26F12.3, F17H10.8, rga-1, 21ur-4374, F37H8.10, Y37A1B.332, C07A12.13, aprt-1, C04G6.12, ZK265.10, czw-1, 21ur-1645, F07C6.8, Y39E4B.6
